Organism: Gallus gallus
Source: Gene Ontology annotations
Aspect: biological process
Evidence codes: IEA electronic annotation

Genes annotated directly (1):
- NEK2 (NIMA related kinase 2): involved in, IEA

GO term: negative regulation of centriole-centriole cohesion
Any process that stops, prevents or reduces the frequency, rate or extent of centriole-centriole cohesion.
Identifier: GO:1903126
Synonyms: down regulation of centriole-centriole cohesion; down-regulation of centriole-centriole cohesion; downregulation of centriole-centriole cohesion
Parent terms: is a negative regulation of cell cycle process; is a regulation of centriole-centriole cohesion
Regulates: negatively regulates centriole-centriole cohesion
